receptor-mediated endocytosis
Canis lupus familiaris, Gene Ontology annotations

An endocytosis process in which cell surface receptors ensure specificity of transport. A specific receptor on the cell surface binds tightly to the extracellular macromolecule (the ligand) that it recognizes; the plasma-membrane region containing the receptor-ligand complex then undergoes endocytosis, forming a transport vesicle containing the receptor-ligand complex and excluding most other plasma-membrane proteins. Receptor-mediated endocytosis generally occurs via clathrin-coated pits and vesicles.

Identifier: GO:0006898
Synonyms: receptor mediated endocytosis
Parent terms: is a endocytosis; is a vesicle-mediated transport
Child terms with annotated genes: receptor-mediated endocytosis of virus by host cell (4); receptor internalization (45); clathrin-dependent endocytosis (32); receptor-mediated endocytosis involved in cholesterol transport (1); endocytic iron import into cell (2); Fc receptor-mediated immune complex endocytosis (1)
Aspect: biological process
Evidence codes: IBA biological aspect of ancestor; IEA electronic annotation; ISS sequence or structural similarity

Genes annotated directly (2):
- CLN3 (CLN3 lysosomal/endosomal transmembrane protein, battenin): involved in, IBA; IEA; ISS
- ADRB2 (adrenoceptor beta 2): involved in, IEA; ISS

Genes annotated directly: involved in, IEA (28):
APOE, ARRB1, ARRB2, ASGR1, CXCL16, DAB2, GAK, HIP1R, HMMR, LDLR, LDLRAP1, LRP1B, LRP2, LRP4, LRP8, LYVE1, MICALL1, MSR1, PPT1, QTRT1, RAB9A, SDC1, SNX9, SORL1, STAB2,
TFR2, VLDLR, WASF1

Genes annotated directly: involved in, IBA (4):
- LRP6 (LDL receptor related protein 6)
- LY75
- MRC2 (mannose receptor C-type 2)
- RALBP1 (ralA binding protein 1)

Genes annotated directly: involved in, IBA; IEA (12):
- AMN (amnion associated transmembrane protein)
- CD36 (CD36 molecule)
- CLTC (clathrin heavy chain)
- CLTCL1 (clathrin heavy chain like 1)
- DNAJC13 (DnaJ heat shock protein family (Hsp40) member C13)
- LDLRAD3 (low density lipoprotein receptor class A domain containing 3)
- LMBR1L (limb development membrane protein 1 like)
- LOC475605
- LRP1 (LDL receptor related protein 1)
- MRC1 (mannose receptor C-type 1)
- PLA2R1 (phospholipase A2 receptor 1)
- SCARB2 (scavenger receptor class B member 2)

Further genes annotated to more specific terms (69):
CACNG5, CACNG7, AP2M1, CACNG8, GRK3, ARHGEF37, RALA, MX2, CLTB, CACNG4, CACNG3, NEDD4, ITGB1, SIGLEC1, ITSN2, SAG, AP2A2, SGIP1, TFRC, STON1, FCHO1, HGS, ENTHD1, RAB5A, SNCA,
PICALM, RALB, SNAP91, ACKR3, ARR3, RAMP1, GPR107, ITCH, SH3GL1, DRD3, A0A8I3P9Q7, FCER1G, SYK, CANX, RAMP2, RAB31, SLC9B2, GAS7, SH3GL2, FCER2, NEDD4L, FCHSD2, DNAJC6, CXCL8, TPCN2,
MX1, DNM1, LMBRD1, CLTA, RAMP3, PIKFYVE, CACNG2, CAV1, FCHO2, CD9, DNM3, EPN1, AP2B1, AP3M1, A0A8I3PNP8, GRK2, LOC119867035, LOC119873859, AP2A1
